# vomeronasal organ vascular pump

Organism: Mus musculus
Source: Alliance of Genome Resources curated wild-type expression
Aspect: anatomical structure

Genes expressed here (3):
- Nos1 (nitric oxide synthase 1, neuronal): (TS26, immunohistochemistry) PMID:12270041
- Uchl1 (ubiquitin carboxy-terminal hydrolase L1): (TS27, immunohistochemistry) PMID:12270041; (TS26, immunohistochemistry) PMID:12270041
- Vip (vasoactive intestinal polypeptide): (TS26, immunohistochemistry) PMID:12270041

Identifier: EMAPA:36665
Parent terms: part of vomeronasal organ
